dGTPase activity
Gallus gallus, Gene Ontology annotations

Catalysis of the reaction: dGTP + H2O = 2'-deoxyguanosine + 2 H+ + triphosphate.

Identifier: GO:0008832
Synonyms: deoxyguanosinetriphosphate triphosphohydrolase activity
Parent terms: is a triphosphoric monoester hydrolase activity
Aspect: molecular function
Evidence codes: IBA biological aspect of ancestor; IEA electronic annotation; ISS sequence or structural similarity

Genes annotated directly (1):
- SAMHD1 (SAM and HD domain containing deoxynucleoside triphosphate triphosphohydrolase 1): enables, ISS; IBA; IEA
